2-Propanol
Homo sapiens, Harmonizome dataset CTD Gene-Chemical Interactions

Link: http://ctdbase.org/detail.go?type=chem&acc=D019840
Set type: chemical
Association: gene-chemical associations by manual literature curation
Measurement: association by literature curation

Genes (19):
ADH1A, ADH1B, ADH1C, ADH4, ADH7, CCL2, CHRNA2, CHRNB4, CSF2, CXCL2, CYP2E1, FOS, GH1, HADH, IL1A, IL6, JUN, MAPK1, TNF
